# FAM160B2

Organism: Homo sapiens
Source: miEAA, miRTarBase mature

microRNAs (3):
hsa-miR-483-5p, hsa-miR-92a-3p, hsa-miR-484
